Organism: Homo sapiens
Source: DISEASES (Jensen lab), knowledge channel; confidence from 1 to 5

Genes annotated directly: confidence 5, MedlinePlus (6):
- ATF6 (activating transcription factor 6)
- CNGA3 (cyclic nucleotide gated channel subunit alpha 3)
- CNGB3 (cyclic nucleotide gated channel subunit beta 3)
- GNAT2 (G protein subunit alpha transducin 2)
- PDE6C (phosphodiesterase 6C)
- PDE6H (phosphodiesterase 6H)

Term: achromatopsia
A color blindness that is characterized by a congenital cone color vision disorder, the inability to perceive color and to achieve satisfactory visual acuity at high light levels has material basis in autosomal recessive inheritance.
Identifier: DOID:13911
Synonyms: ACHM; monochromatism
Parent terms: is a color blindness
